Organism: Homo sapiens
Source: GeneSigDB
Tissue: Thyroid
Study organism: Human
Platform: affy_HG-U95Av2
Source paper: PMID 16407496, Table11

Genes (20):
ABCA8, AKR1C3, AL121753.1, APOD, CHST1, COL9A3, CRABP2, CXCL3, DDC, FZD7, GRB10, MT1F, NID1, RBM34, SDC2, ST6GAL1, TNC, TP53BP2, WHAMMP2, ZNF185

Signature: Thyroid_Eszlinger06_20genes_AFTNclassifier
TABLE 1. The 20 genes of the AFTN classifier identified by SVM analysis
